Organism: Homo sapiens
Source: Harmonizome dataset PFOCR Pathway Figure Associations 2023
Set type: pathway

Genes (10):
BAD, CP, GDF15, MDM2, MTOR, NANOG, PDK1, PPAT, PTEN, RHEB

Gene set: PMC3213329__F3
Ingenuity pathway analysis of phosphatidylinositol 3-kinase (PI3K) signaling pathway affected by angiotensin II (Pathway Figure Optical Character Recognition, )
Study: PMC3213329
Link: https://pfocr.wikipathways.org/figures/PMC3213329__F3.html
